Organism: Homo sapiens
Source: Harmonizome dataset DisGeNET Gene-Disease Associations
Set type: disease
Association: gene-disease associations curated from genetic association studies
Measurement: genetic association by data aggregation from genome-wide association and other genetic association studies

Genes (9):
GJB1, GJB2, GJB3, HSPB1, LAMA2, MFN2, MPZ, PMP22, PRPS1

Set: Hereditary Peripheral Neuropathy
Link: https://www.disgenet.org/browser/0/1/0/C0392553
